EFR3B (Homo sapiens): relations recorded in curated interaction databases

EFR3B interacts with AFDN (BioGRID) [PMID 34079125]; ARF6 (BioGRID) [PMID 34079125]; C11orf52 (BioGRID) [PMID 34079125]; CAV1 (BioGRID) [PMID 34079125]; CDC42 (BioGRID) [PMID 31871319]; CENPM (BioGRID) [PMID 33961781]; CTDSPL (IntAct/BioGRID) [PMID 27880917]; CXADR (BioGRID) [PMID 34079125]; DIRAS3 (BioGRID) [PMID 34079125]; DNAJC5 (BioGRID) [PMID 33957083]; DNAJC5B (BioGRID) [PMID 33957083]; EPB41L4A (BioGRID) [PMID 34079125]; EPHA2 (IntAct/BioGRID) [PMID 35384245]; FCAR (IntAct/BioGRID) [PMID 26186194, 28514442, 33961781]; FGFR1 (IntAct/BioGRID) [PMID 35384245]; FGFR4 (IntAct/BioGRID) [PMID 35384245]; FLOT1 (BioGRID) [PMID 34079125]; GJA1 (BioGRID) [PMID 34079125]; GJB7 (IntAct/BioGRID) [PMID 28514442]; GJD3 (BioGRID) [PMID 34079125]; HOXB5 (IntAct/BioGRID) [PMID 26186194, 28514442, 33961781]; KCNJ2 (IntAct) [PMID 32541000]; KIF14 (BioGRID) [PMID 31586073]; KRAS (IntAct/BioGRID) [PMID 30194290, 34079125]; LAMP1 (BioGRID) [PMID 34079125].
EFR3B interacts with LAMP2 (BioGRID) [PMID 34079125]; LAMP3 (BioGRID) [PMID 34079125]; LAMTOR1 (BioGRID) [PMID 34079125]; LCK (BioGRID) [PMID 34079125]; LYN (BioGRID) [PMID 34079125]; MARCKS (BioGRID) [PMID 34079125]; MATCAP2 (BioGRID) [PMID 33961781]; NRAS (IntAct/BioGRID) [PMID 30194290]; OCLN (BioGRID) [PMID 34079125]; PANX1 (BioGRID) [PMID 34079125]; PARD3 (BioGRID) [PMID 34079125]; PI4KA (BioGRID) [PMID 35271311]; PKHD1 (BioGRID) [PMID 34079125]; RAB11A (BioGRID) [PMID 34079125]; RAB2A (BioGRID) [PMID 34079125]; RAB35 (BioGRID) [PMID 34079125]; RAB4A (BioGRID) [PMID 34079125]; RAC1 (BioGRID) [PMID 31871319]; RGS20 (IntAct/BioGRID) [PMID 28514442]; RHOA (BioGRID) [PMID 31871319]; RHOB (BioGRID) [PMID 31871319, 34079125]; RHOD (BioGRID) [PMID 31871319]; RHOF (BioGRID) [PMID 31871319]; RHOG (BioGRID) [PMID 31871319]; RHOH (BioGRID) [PMID 31871319].
EFR3B interacts with RHOJ (BioGRID) [PMID 31871319]; RHOQ (BioGRID) [PMID 31871319]; RHOU (BioGRID) [PMID 31871319]; RNASE3 (IntAct/BioGRID) [PMID 28514442, 33961781]; RND2 (BioGRID) [PMID 31871319]; RNF43 (BioGRID) [PMID 34702444]; S100A2 (BioGRID) [PMID 33961781]; S100A6 (BioGRID) [PMID 33961781]; STX4 (BioGRID) [PMID 34079125]; STX6 (BioGRID) [PMID 34079125]; STX7 (BioGRID) [PMID 34079125]; TIGD5 (IntAct/BioGRID) [PMID 28514442, 33961781]; TMEM17 (IntAct/BioGRID) [PMID 26638075]; TMEM185A (IntAct/BioGRID) [PMID 26186194, 28514442, 33961781]; TRIM67 (BioGRID) [PMID 36215168]; VPS33A (BioGRID) [PMID 29778605]; ZFPL1 (BioGRID) [PMID 34079125].